Organism: Homo sapiens
Source: Harmonizome dataset DepMap CRISPR Gene Dependency
Set type: cell line
Association: gene-cell line associations by sensitivity of cell line to gene knockdown
Measurement: relative cell proliferation

Genes (399):
NEDD4L, ITCH, WDR91, IFNA17, RAB3GAP1, NUDCD1, WDR81, TSC22D3, ITPA, ATAD3B, SPEN, ZNF490, AGMAT, AP2B1, IFNA21, IL12A, TEAD4, EXO1, PINX1, PRSS1, QNG1, YBEY, EXOC3L2, TRABD, PIF1,
PEA15, NHEJ1, AP2A1, ZNF100, FSIP2, NR1D1, CDKN2AIP, XPO4, RAB3GAP2, MRPL30, IPMK, TBC1D20, TXN2, ABRAXAS2, OR6M1, USP24, TRMU, INPP5K, CSNK2A1, OR2B11, MCAT, TP53BP2, DNASE1L2, MAP2K1, CDHR1,
COX16, CDCA2, HDAC5, MDH1, MTIF3, ZNF680, FRG1, ZWILCH, LIG4, PPP1CC, DMAC2, ITGA8, PPM1M, ARL8B, NUBPL, MFF, CALR, MECR, HACL2, SLC11A2, PSIP1, OR5H14, CMTR2, MAP7D1, TET3,
RBBP7, PAK4, C1QTNF2, GTPBP10, MTERF4, NDUFAF6, CCDC85B, BRAF, H4C9, NUDCD2, ANAPC7, OR1G1, ATOX1, MEIS3, SURF2, NKTR, PUS3, TMEM278, RAB18, UBE3D, GEN1, NSUN3, KGD4, FRAT2, CAMK2B,
CHMP1B, E2F4, HNRNPH3, BMP8A, SLC25A1, FOXRED1, SOBP, LARP7, C11orf68, DNTTIP1, PTGES3, LIPT1, CCDC106, GTPBP8, KDM4A, NPC1, NUSAP1, MPLKIP, VTA1, FKBPL, SHMT1, NGRN, UQCC1, DNAJC2, WFDC5,
SLC16A1, PASK, HSP90AA1, TRIT1, TFB1M, ZNF446, GORASP1, OR2M7, CEMIP2, GFM2, UQCC2, OR51B6, ANKRD40, RBIS, CHP1, JMJD8, HCCS, MDM4, TBC1D21, CCNB3, PCDH1, TIAL1, SPATA31E1, PUM3, JMJD4,
CIP2A, G6PD, COX19, MTG1, OR10H5, POTEH, FUT5, HSPA4, SNX19, ITPK1, GLT8D1, MTCH2, OXSM, HIF1AN, RMDN3, NDUFAF5, LYSET, HROB, DAAM2, TSPEAR, RMND1, PET117, KRT6B, ZNF33B, MRM3,
FCHO2, SLC22A3, NMUR1, EGLN1, RAD51B, TMEM11, TAOK3, COX14, MRPL22, MDFI, MTIF2, YIF1B, RNASEH2A, AQP12B, IFITM2, OR10G7, HSD17B7, TSPO, TEAD1, MCEE, GDF1, TAX1BP1, MRPL13, CFP, MSX1,
GALP, SDHAF3, CUEDC2, CPQ, KIF27, SRM, LYZL6, BOLA3, USP1, CCNT1, USP45, WDR4, XAGE2, MRPS33, DDX31, RRP36, AP3B1, GOLGA1, POLE4, FASTKD4, RNH1, DIDO1, FAM174B, ABHD11, SLC71A2,
UBB, SSBP4, SET, DMAC2L, UQCC3, PLEK, SH2B3, NDUFA10, RTN4IP1, BSCL2, CMC1, H2BC10, EPSTI1, ERICH4, LRRC59, AJM1, STRN3, GATB, CYSRT1, IREB2, CCNF, MTFMT, GRSF1, KAT7, SLX9,
NONO, FDX1, NFU1, CARS2, SURF4, SDHA, RNASEH2C, KRT33B, TNNT2, ZNF837, RAD23A, ACAD9, TRIM7, HSP90AB1, HSPA14, IL12RB1, ZNF699, ZNF124, YME1L1, MEA1, OR2A25, TMEM70, TDP2, DDX28, FAM120AOS,
KRT15, SERF2, KIR3DL2, KRT35, GLS, SLC7A1, ALMS1, ESCO2, SDHAF2, PLA2G4B, ZRANB2, TEAD3, RBFA, ATAD3A, TRIR, PMM1, PITRM1, ATAD5, MTERF3, VWA8, KRT80, DARS2, SCO2, DYDC2, FASTKD5,
TOR4A, ZNF775, GCSH, NDUFV2, NARS2, MOGS, H4C6, PDCD6, TNPO2, EPN1, STEEP1, TMEM132B, TUBB4A, CEP104, ZNF24, DPH6, C5orf34, PPME1, LIPT2, BOC, LAT2, TLCD1, SPATS2, POLE3, RMI2,
SLC4A5, COA6, RBM6, SLC30A9, CLEC4G, TRA2A, CD2BP2, ANGPTL8, LYPD1, DNAAF5, METTL23, COG5, SIL1, SPATA31A7, FAM185A, MEN1, C1D, CERS2, MRPS18C, SLC22A15, FLCN, CCDC144A, SKIC2, TSLIG3B, RASSF8,
GUCA2A, TRMT61A, RPUSD3, RIOX2, STIP1, DPH2, NDUFA1, HNRNPA2B1, CDH2, HNRNPF, HMCES, HEATR3, TUFM, NCOA4, PCDHB12, COX8A, DAXX, NDUFS7, PGM3, SAFB2, ZNF506, MRPL2, H3-4, ZNF141, DNAJB6,
AOX1, OR7C2, PCDHGA7, DPH1, DCPS, SLC25A26, B4GALNT2, NOL3, KNTC1, CHD1, ATG9A, TROAP, LASP1, NDUFAF4, LRRC41, DIAPH3, GATAD2A, IFNA2, NEXMIF, ENO3, MRM2, PRR5, ZNF646, NOA1

Gene set: A375SKINCJ2
Melanoma cell line (Cancer Dependency Map)
Link: https://depmap.org/portal/cell_line/ACH-002002
